Organism: Rattus norvegicus
Source: Rat Genome Database disease ontology annotations
Evidence codes: ISO sequence orthology

Genes annotated directly (2):
- Pip4k2b (phosphatidylinositol-5-phosphate 4-kinase type 2 beta): ISO from ClinVar PMID:25741868
- Csf3r (colony stimulating factor 3 receptor): ISO from OMIM; ISO from ClinVar PMID:15644419

Disease: severe congenital neutropenia 7
A severe congenital neutropenia characterized by onset of recurrent infections in infancy or early childhood, peripheral neutropenia but normal granulocyte maturation in the bone marrow that has material basis in homozygous or compound heterozygous mutation in the CSF3R gene on chromosome 1p34.3.
Identifier: DOID:0112129
Synonyms: autosomal recessive severe congenital neutropenia 7; autosomal recessive severe congenital neutropenia due to CSF3R deficiency; SCN7
Parent terms: is a severe congenital neutropenia; is a autosomal recessive disease
